Gene set: kcnj5
Species: Homo sapiens
Database: Harmonizome dataset GeneRIF Biological Term Annotations
Description: potassium channel, inwardly rectifying subfamily J, member 5. Potassium channels are present in most mammalian cells, where they participate in a wide range of physiologic responses. The protein encoded by this gene is an integral membrane protein and inward-rectifier type potassium channel. The encoded protein, which has a greater tendency to allow potassium to flow into a cell rather than out of a cell, is controlled by G-proteins. It may associate with two other G-protein-activated potassium channels to form a heteromultimeric pore-forming complex. [provided by RefSeq, Jul 2008] (NCBI Entrez Gene Database, 3762)
Set type: biological term
Association: gene-biological term associations from literature-supported statements describing functions of genes
Measurement: association by literature curation

Genes (5):
ATP2B3, ATP1A1, VSNL1, KCNJ5, KCNJ3
